HES2 (hes family bHLH transcription factor 2)
Homo sapiens, ChEA3 tissue library, retina

Content: genes co-expressed with the factor in samples of this tissue

Co-expressed genes (300):
AIM2 NCMAP PIGX MUC5B RNF212 R3HDM2P1 BNIPL MTND2P5 ZNF80 FAT2 HSD17B13 CATIP RP11-119J18.1 MEP1B ABCB4 MEOX2 LRP2BP SERPINB11 IL5RA MPIG6B DKK4 PGLYRP3 STPG4 PAX3 LAIR1
CRYBG2 VWA5B1 DUSP19 MPL CXXC1P1 DNAH10 TSPAN19 AC006994.3 TDRD1 AC138517.6 REM1 EMX2 MTATP6P20 MGAT4EP OR5V1 RP11-539E17.3 ARHGEF38 P2RX7 GLP1R RP11-823P9.3 ILDR1 GPR132 RPS29P13 RP11-58H15.3 FER1L5
ANKRD30A RP11-333E13.4 RP11-358N4.6 MYO1H NEK5 APOA2 RP11-444E17.6 UBASH3A CCDC140 AC027612.3 FAM186A OR5A1 SIGLEC7 ABHD18 AGR2 AC136289.1 CLEC1A GCNT3 RP11-382D8.5 RP11-715G15.2 RP5-1009N12.1 SCRG1 HMGN1P10 GSDMA SPACA3
ABCA12 SCNN1G BPI SNTN TTC22 B3GALT5 CIMIP5 AC006335.11 BTLA GGT6 SERPINB13 POTEA DENND2C RSPH4A ACADL STEAP4 APOC2 ATP6AP1L CLEC3A GOLGA6B MTND4P2 AC016696.1 MTND4LP17 OR7H1P ODAPH
BCL2L15 CDC27P1 CTSE MARVELD3 PIK3R5 FAR2P4 BCL2L14 CATSPERB NPAP1P2 ADGRG2 ZNF970P AC114812.10 FPR1 MGAT4D CTSW DNAJB13 PRSS55 PIK3CG CHIA CH17-125A10.1 UGT2A1 C1orf105 AP000350.8 OAZ3 SIGLEC11
TEDDM1 GPR141 BMS1P12 MCPH1 RP11-848G14.5 CTBP2P5 RFTN2 AC156455.2 CD86 AGXT ENPP7P8 RP11-466F5.6 TMEM78 SLC5A11 AFG1L TRAV12-1 ALDOB PLEKHA5 BIN2P1 OLA1P2 DGKG OR10V3P CH17-60O17.11 IGHVII-44-2D TPTE2
INMT CCL15 TNFRSF1B LPAR6 BNIP3P28 GHRHR CCDC180 HLA-DPB2 BP-2168N6.1 CTD-2651B20.5 SHOX MTND6P20 IGKV2D-28 OR1E2 IZUMO1 LY6G6E OR5BB1P C12orf56 ARIH2OS KLK3 OR12D2 ECEL1P2 NPAP1P4 C10orf71 RP11-460G11.2
ZNF620 CD22 RP5-994D16.11 RP11-480I12.9 ZBTB16 CH17-262H11.1 AC005086.2 OR8G5 AC105339.1 PRAM1 GRHL2 ANKRD45 WNT7A SLC9C2 TRPC2 HAVCR2 MYCBPAP CTC-543D15.1 CCDC38 IRGM KNG1 SPMIP8 FOXI1 SIGLEC20P KRTAP3-2
PPIL6 RP11-497H16.7 HP RP11-163O19.10 CCR4 AP006285.1 AP006285.2 FFAR2 ZNF859P LRRC31 GLYATL1 NIBAN3 HMGB1P8 B3GALNT2P1 KLRG1 MCM9 ELF5 TMIGD3 CLEC17A NLRP14 TLR7 INPP5B CTD-2206N4.4 MTCO1P8 AC004824.1
AC004824.2 PMCHL2 CYP4F3 MTND1P14 USP17L22 OR7D2 AGGF1P8 CYP4F30P CYP4F9P DNASE1L3 ZC3H12D PRR27 GC RP11-104C4.6 RP11-111M22.2 LL22NC03-80A10.11 RFX4 NFAM1 RP11-175M2.1 MYO18B RP11-157L3.11 ODAD2P1 RP11-574E24.3 TMPRSS13 RP11-820K3.3
RP11-345F18.1 CLPS GLYATL1P1 FCF1P1 SPDYE11 ITGAL TCTN2 ABCG5 ELL2P4 NANOGP1 PLA2G4F MTCYBP14 POTEG RP11-568K15.1 PRDM14 CAPN13 LAX1 PTAFR HMGB1P39 SMPD4P1 FBXW12 BCAS1 CEP164P1 SALL4 RP11-93O17.2
RP11-589N15.1 GLDN STMND1 SYNPO2L DNM1P46 CAPN14 ZNF233 CTC-539A10.7 IZUMO2 RP3-454G6.2 PRR30 NUTM1 CTB-179I1.3 AP000641.1 A2ML1 PABPC1P11 GS1-388B5.3 GOLGA6L2 RP11-182E14.1 UGT2B28 KIN SETP12 CFAP221 OR52E8 WNT9B
